# negative regulation of muscle atrophy

Organism: Rattus norvegicus
Source: Gene Ontology annotations
Aspect: biological process
Evidence codes: IMP mutant phenotype; ISO sequence orthology

Any process that stops, prevents, or reduces the frequency, rate, or extent of muscle atrophy.

Genes annotated directly (2):
- Mtor (mechanistic target of rapamycin kinase): involved in, IMP PMID:19260063
- Nol3 (nucleolar protein 3): involved in, ISO

Identifier: GO:0014736
Parent terms: is a regulation of muscle atrophy; is a negative regulation of muscle adaptation
Regulates: negatively regulates muscle atrophy
